# interleukin-9 receptor activity

Organism: Homo sapiens
Source: Gene Ontology annotations
Aspect: molecular function
Evidence codes: IBA biological aspect of ancestor; IDA direct assay; TAS traceable author statement

Combining with interleukin-9 and transmitting the signal from one side of the membrane to the other to initiate a change in cell activity.

Genes annotated directly (1):
- IL9R (interleukin 9 receptor): enables, TAS PMID:1376929; IDA PMID:8193355; IBA

Identifier: GO:0004919
Synonyms: IL-9 receptor activity; IL-9R
Parent terms: is a cytokine receptor activity
